Gene list: Tonsil-L2-LZ-DZ-re-entry Early Commitment
Species: Homo sapiens
Database: Enrichr library Azimuth 2023
Set type: marker genes of a cell type
Resource: https://azimuth.hubmapconsortium.org/

Genes (9):
CCDC28B, ENO1, MARCKSL1, MFSD2A, MRPL20, MRTO4, PARK7, SRM, ZNF593
